# Foxp2 (forkhead box P2)

Organism: Mus musculus
Source: TFLink, small- and large-scale evidence

Targets (3):
- Sftpc (surfactant associated protein C)
- Nkx2-1 (NK2 homeobox 1)
- Scgb1a1 (secretoglobin, family 1A, member 1)
